diphosphomevalonate decarboxylase activity
Macaca mulatta, Gene Ontology annotations

Catalysis of the reaction: (R)-5-diphosphomevalonate + ATP = ADP + CO2 + H+ + isopentenyl diphosphate + phosphate.

Identifier: GO:0004163
Parent terms: is a carboxy-lyase activity
Aspect: molecular function
Evidence codes: IBA biological aspect of ancestor; IEA electronic annotation

Genes annotated directly (1):
- MVD (mevalonate diphosphate decarboxylase): enables, IEA; IBA
